Organism: Homo sapiens
Source: miEAA, NPInter precursor

microRNAs (4):
hsa-mir-107, hsa-mir-32, hsa-mir-320a, hsa-mir-137

microRNA set: RP11-770J1.5
